Organism: Mus musculus
Source: Mouse Genome Informatics, Mammalian Phenotype annotations of single-gene genotypes

Genes whose perturbation gives this phenotype (1):
- Rgsc212: Rgsc212/Rgsc212<+>

Phenotype: abnormal rostrocaudal coat patterning
irregular or unusual pigmentation pattern of the rostral-to-caudal axis compared to control animals
Identifier: MP:0008812
Parent terms: is a abnormal coat/hair pigmentation
